PIP(22:4(7Z,10Z,13Z,16Z)/16:0)
Homo sapiens, Harmonizome dataset HMDB Metabolites of Enzymes

Link: http://www.hmdb.ca/metabolites/HMDB10028
Set type: metabolite
Association: protein-metabolite associations by manual literature curation
Measurement: association by literature curation

Genes (80):
ACAP1, ASAP1, ATP10A, ATP10B, ATP10D, ATP11A, ATP11B, ATP11C, ATP8A1, ATP8A2, ATP8B1, ATP8B2, ATP8B3, ATP8B4, ATP9A, CAVIN2, INPP5D, INPPL1, PIGA, PIGB, PIGC, PIGF, PIGG, PIGH, PIGL,
PIGM, PIGN, PIGO, PIGQ, PIGS, PIGT, PIGU, PIGV, PIGW, PIGX, PIGY, PIGZ, PIK3C3, PIK3CA, PIK3CB, PIK3CD, PIK3CG, PIP4P1, PIP4P2, PISD, PITPNA, PITPNB, PITPNC1, PITPNM1, PITPNM2,
PITPNM3, PLA1A, PLCB1, PLCB2, PLCB3, PLCB4, PLCD1, PLCD3, PLCD4, PLCE1, PLCG1, PLCG2, PLCH1, PLCH2, PLCXD1, PLCXD2, PLCXD3, PLCZ1, PLEKHA8, PLSCR1, PLSCR2, PLSCR3, PLSCR4, PLSCR5, PLTP,
PREX1, PTDSS1, PTDSS2, PTEN, TPTE2
